erythrocyte enucleation
Mus musculus, Gene Ontology annotations

The process in which nucleated precursor cells lose their nucleus during erythrocyte maturation.

Identifier: GO:0043131
Parent terms: is a enucleation; part of enucleate erythrocyte maturation
Aspect: biological process
Evidence codes: IDA direct assay; IMP mutant phenotype

Genes annotated directly (7):
- Bloodlinc (Bloodlinc, erythroid developmental long intergenic non-protein coding transcript): acts upstream of or within, IDA PMID:28636939
- Diaph3 (diaphanous related formin 3): acts upstream of or within, IMP PMID:18264091; IMP PMID:28255013
- Hdac6 (histone deacetylase 6): acts upstream of or within, IMP PMID:28255013
- Nemp1 (nuclear envelope integral membrane protein 1): involved in, IMP PMID:36215313
- Plek2 (pleckstrin 2): involved in, IMP PMID:24747950
- Rac1 (Rac family small GTPase 1): acts upstream of or within, IMP PMID:18264091
- Rac2 (Rac family small GTPase 2): acts upstream of or within, IMP PMID:18264091
